Disease: biotinidase deficiency
Species: Danio rerio
Database: Alliance of Genome Resources disease annotations
Description: A multiple carboxylase deficiency that involves a deficiency in biotinidase as the body is not able to use biotin and results in biotin deficiency, and has material basis in homozygous or compound heterozygous mutation in the BTD gene on chromosome 3p25.
Identifier: DOID:856
Synonyms: biotinidase deficiencies; BTD deficiencies; BTD deficiency; BTD-RELATED CONDITION; deficiency of biotinidase; juvenile-onset multiple carboxylase deficiency
Parent terms: is a autosomal recessive disease; is a multiple carboxylase deficiency
Evidence codes: IEA electronic annotation

Associated genes (1):
- btd (biotinidase): implicated via orthology, IEA based on BTD (Hsa), Btd (Mmu)
